GO term: dUTP diphosphatase activity
Species: Macaca mulatta
Database: Gene Ontology annotations
Description: Catalysis of the reaction: dUTP + H2O = dUMP + H+ + diphosphate.
Identifier: GO:0004170
Synonyms: dUTP pyrophosphatase activity
Parent terms: is a nucleoside triphosphate diphosphatase activity
Aspect: molecular function
Evidence codes: IBA biological aspect of ancestor; IEA electronic annotation

Genes annotated directly (3):
- A0A5F7ZE21: enables, IBA; IEA
- A0A5F7ZFW5: enables, IBA; IEA
- DUT (deoxyuridine triphosphatase): enables, IBA; IEA
